glycosphingolipid biosynthetic process
Arabidopsis thaliana, Gene Ontology annotations

The chemical reactions and pathways resulting in the formation of a glycosphingolipid, a compound composed of a ceramide backbone covalently linked to at least one carbohydrate moiety.

Identifier: GO:0006688
Synonyms: glycosphingolipid anabolism; glycosphingolipid biosynthesis; glycosphingolipid formation; glycosphingolipid synthesis; glycosylceramide biosynthetic process
Parent terms: is a glycosphingolipid metabolic process; is a glycolipid biosynthetic process; is a sphingolipid biosynthetic process
Child terms with annotated genes: glucosylceramide biosynthetic process (1)
Aspect: biological process
Evidence codes: IMP mutant phenotype

Genes annotated directly (1):
- EPC1 (Nucleotide-diphospho-sugar transferases superfamily protein): involved in, IMP PMID:27895225

Further genes annotated to more specific terms (1):
- AT2G19880 (Nucleotide-diphospho-sugar transferases superfamily protein)
